Organism: Pseudomonas aeruginosa PAO1
Source: Gene Ontology annotations
Aspect: molecular function
Evidence codes: IBA biological aspect of ancestor; IDA direct assay; IEA electronic annotation

Genes annotated directly (1):
- putA (bifunctional proline dehydrogenase/pyrroline-5-carboxylate dehydrogenase): enables, IDA PMID:6819140; IEA; IBA

GO term: L-glutamate gamma-semialdehyde dehydrogenase (NAD+) activity
L-glutamate 5-semialdehyde + NAD+ + H2O = L-glutamate + NADH + 2 H+.
Identifier: GO:0003842
Parent terms: is a aldehyde dehydrogenase (NAD+) activity
